Organism: Homo sapiens
Source: Enrichr library Rare Diseases GeneRIF Gene Lists
Set type: genes associated with a disease
Resource: https://www.ncbi.nlm.nih.gov/gene/about-generif

Genes (19):
- AZU1 (azurocidin 1)
- CALCA (calcitonin related polypeptide alpha)
- CAT (catalase)
- CFH (complement factor H)
- CTSG (cathepsin G)
- ELANE (elastase, neutrophil expressed)
- FAS (Fas cell surface death receptor)
- FASLG (Fas ligand)
- HMGB1 (high mobility group box 1)
- MEFV (MEFV innate immunity regulator, pyrin)
- MICA (MHC class I polypeptide-related sequence A)
- NLRP2 (NLR family pyrin domain containing 2)
- NOD2 (nucleotide binding oligomerization domain containing 2)
- SAA1 (serum amyloid A1)
- SERPINE1 (serpin family E member 1)
- SOD1 (superoxide dismutase 1)
- SOD2 (superoxide dismutase 2)
- TNF (tumor necrosis factor)
- VEGFA (vascular endothelial growth factor A)

Gene list: Erysipelas
